GO term: signaling
Species: Xenopus laevis
Database: Gene Ontology annotations
Description: The entirety of a process in which information is transmitted within a biological system. This process begins with an active signal and ends when a cellular response has been triggered.
Identifier: GO:0023052
Synonyms: biological signaling; signaling process; signalling
Parent terms: is a regulation of biological process
Child terms with annotated genes: signal transduction (1896); cell-cell signaling (78); extracellular matrix-cell signaling (1)
Aspect: biological process
Further genes annotated only to more specific terms: 1930
Evidence codes: IEA electronic annotation

Genes annotated directly: acts upstream of or within, IEA (39):
dlgap3.S, cacna1s.S, ghsr.S, acvr2b.L, dlgap5.S, npy2r.L, cpe.S, mlnr.L, ghsr.L, npy5r.L, nos1.L, dlgap5.L, cpe.L, XB996286.L, prlhr.L, cnr1.L, fshb.L, npy2r.S, npy5r.S, npy4r.S, cnr2.S, acvr2b.S, XB982628.S, fshb.S, rab11fip1.S,
cnr2.L, crb2.S, dlgap4.S, sned1.L, cpn1.S, acvr2a.S, rab11fip2.S, rab11fip1.L, rab11fip2.L, acvr2a.L, cnr1.S, cacna1c.S, grm8.L, npy4r.L
